Organism: Homo sapiens
Source: ChEA3 tissue library, endocrine glands
Content: genes co-expressed with the factor in samples of this tissue

Co-expressed genes (300):
DUSP6, GRB7, HEY2, MPZL2, TSC22D1, OSM, CBLN1, ZFP36L1, PRSS23, GGTLC5P, TCIM, ANXA1, TIMM8AP1, NAB2, PRR36, CLDN4, GGT3P, UNC5CL, SLC22A31, PSD2, PTK2B, KCNN4, CEP170B, RGL3, SPINT1,
LGALS3, TMC6, SAT1, PTP4A3, TMEM243, RP4-809F18.1, COL8A2, BICDL2, SUSD6, PPP1R3B, CDC42BPG, RAB27A, MAPK13, EPS8L1, ELF3, PDLIM1, TSPAN9, NPC2, TMEM74B, BHLHE41, CLDN7, CNKSR1, EFHD1, CACNB1, DUSP5,
PERP, DDR1, SCX, HPN, RHBDF1, PELI1, EVPL, MST1R, VWA1, RING1, RAB11FIP3, EMB, CD300LF, FOXQ1, VAMP4, HDAC7, FAM20A, AC112229.1, RHPN1, GGT8P, PARP12, RNF146, MSMP, SSH3, STING1,
RAI1, SIGIRR, SH2D4A, DAB2IP, SEMA3F, STAT6, RAP1AP, TEAD3, IGSF8, LSR, PTPRF, BPIFB9P, PTK7, RAB25, TNFSF13, ICAM1, TDRP, ELMO3, MYO6, LRP5L, PPL, ABCA7, SLCO1C1, PPARD, HLA-C,
PRR15, CD151, NRBP2, MSL1, PTMS, TMEM255A, SH3GLB2, ST3GAL5, PARP9, CYTH2, TNFRSF12A, CRLF1, ICAM5, IVNS1ABP, CLSTN3, FLRT3, ZMIZ2, METRNL, MDFI, MEF2D, CAPG, ST14, SCN1B, CD9, MAP3K6,
INHBB, HGSNAT, P3H3, MXRA8, FMNL2, LTBP3, APLP2, LPAR5, FCHSD1, HLA-A, CFI, ETV4, MINK1, FYN, ZBTB4, UPF1, SPINT2, GPR27, GABRB2, CCDC92, ATP11A, TRIM47, TNFRSF1A, LRCH4, KRTAP5-10,
SMPD2, TJP2, PRKD2, GORASP1, CSRP1, OLR1, AC006449.1, AC006449.2, PLEKHH3, PABPC1L, TRDC, FBRS, GPRC5B, UNC5B, KCNK5, STK32A, S100A4, PKP4, PPM1M, MSN, FAAH2, PALLD, MLLT6, SUN1, SEPTIN8,
PLXNB2, GNL1, EEF1A1, SPRY1, PDE5A, SYTL1, SLC12A4, CYSLTR2, PROS1, SDC4, PRSS22, LENG8, FLII, LBH, VAMP8, ITPKC, AXIN1, C1QTNF5, HIP1R, DEF8, TCERG1L, GALNT7, IL13RA1, RASA1, CA11,
DCST2, TPT1, RTKN, CDIPT, JUNB, FAM43A, TMEM63B, PGGHG, GBA2, IRF9, ARID5A, IER3, ZHX2, ARHGEF16, VAMP1, KRTCAP3, SPRED2, CAPNS1, LCA5, CSNK1E, WDR6, PCDHGC3, CAMK2N1, CRTC1, ISY1-RAB43,
RALY, SERINC2, ABTB1, EFHD2, DLL4, FAM171A2, DOCK6, DTX4, LRP11, CD40, PLXNB1, GMIP, HMCES, B2M, SOX4, LMNA, RUSF1, DENND1C, GALNT12, TRIM26, RAP1GAP2, DNAJB2, ERBB2, FHOD1, TTC9,
NKX2-8, OR51E1, PPP1R12C, B4GALNT3, RAPGEF3, SEL1L3, CSNK1D, SSBP4, NPM2, TNK1, UPP1, PHF1, TGFA, DDAH2, TRAF4, TRAPPC14, ORMDL3, AP1M2, RASD2, PDE9A, BPIFB5P, TMT1B, RXRB, CAMSAP3, ZNF513,
LMTK3, PAM, SEPTIN9, RP11-478C6.6, TPPP3, CLU, ABR, ANOS1, FAM3C, PRR14, WARS1P1, DUOXA1, CTSZ, SNX25, CRB3, MALL, ITGB4, ZBTB22, TACSTD2, KRTAP5-9, KRT19, GNB2, RARG, WIPF1, IL4R

Transcription factor: BHLHE40 (basic helix-loop-helix family member e40)
